Organism: Homo sapiens
Source: ChEA3, Enrichr query co-occurrence library
Content: the 300 genes that most often appear with the factor in gene lists submitted for enrichment analysis

Co-occurring genes (298):
DLEC1, HHAT, DDR2, SERPINB8, TRAF3, FNDC3B, ANTXR2, PXDN, HOOK2, ABCA1, KLF6, NCOA3, ZEB2, EGR1, SVIL, ADM, NIBAN1, BHLHE40, IFI16, ITM2C, DPYSL2, DYSF, JUN, SIPA1L2, HOOK3,
LRIG1, GADD45A, BCL6, GBP2, ETS1, RAB31, TLR4, PFKFB3, CXCR4, AURKB, KCNMA1, ACSL1, POLR1G, NRP1, PLPPR3, ANXA3, PLXNC1, FYN, GLRX, ARHGAP42, IFIT3, IRS2, MRTFA, KIF1B, BASP1,
PDE4DIP, IRAK3, FOS, DUSP12, PYGL, CD44, ARID5B, LPP, PHLDA1, ATF3, HOOK1, TNFAIP3, ALOX5AP, CREB5, MYOF, KLF7, IL1B, PKN1, IFIT2, PCDHGA5, ATXN1, DUSP5, DUSP6, CTDSP2, SGK1,
CDKN1A, AHNAK, TINAGL1, CFLAR, PRKCSH, SORT1, RHOU, SLC1A3, FANCA, NDRG1, CREM, TLE4, CXCL10, NFIL3, MAP4K4, SIRPA, MELTF, ASAP1, NAV2, EPSTI1, ETS2, SOCS3, PLSCR1, PITRM1, CYP1B1,
CTSB, PDGFC, TXNIP, DRAM1, TNS3, RBM47, TGFBR2, LMNB1, STAT1, VIM, ZEB1, SLC2A3, DOCK4, CITED2, DDIT4, WNK1, TRIB1, PLAUR, CD68, GBE1, RGS2, IFI44, HDAC9, ALPK1, LRRK2,
SGMS1, FCER1G, ATP8B4, CD82, NFIA, PALLD, MCTP1, TRPS1, JAK2, ANXA1, RORA, SMAD3, LGALS3, CELSR1, LRMDA, FRMD4A, CDC42EP3, SETBP1, PLA2G4A, PREX1, FGGY, TNFSF13B, NAMPT, CEBPD, GYPC,
PLXDC2, SQOR, PLPP3, PIK3R1, THBS1, CEBPB, ETV6, UPP1, TGFBI, LTBP1, LCOR, DNPEP, LPIN1, NT5C2, PDE4B, TCF7L2, FASN, SMIM29, PPP1R15A, NABP1, CD163, GAS7, GSN, PLIN2, SORL1,
PTGER4, FCGR2A, MAFB, VAV3, RIGI, KLF4, PCDHB16, SAMD4A, CELF2, GBP4, HMOX1, IFNGR1, GNPDA1, PDPK1, PTPRE, TNS1, CAPN2, FGD4, ATP2B4, GBP1, SMOC2, MT2A, SLFN5, ZFP36L1, IFI6,
TIMP2, BTG2, MXD1, CRISPLD2, IRF1, PARP9, WDFY3, MAML2, CD55, MGLL, EGFR, ID2, PDE4D, PTPRJ, KCTD12, IFIT1, SH3BP5, NCF2, DPYD, CAMK2D, CD38, ITGB1, SYTL2, BIRC3, FLI1,
GALC, B4GALT5, SASH1, PXK, FKBP5, IER5, RIN2, SULF2, ARHGAP24, SSH2, ZBTB20, PRKCE, IER3, WBP1L, GADD45B, ASPH, AFF1, CADPS2, MLF2, CHST15, PSD3, BTG1, CPEB4, ZMIZ1, RNF213,
SLC40A1, GLIPR2, GLI3, PLCL2, ARHGAP26, TRIM8, TGFBR3, BST1, BCAT1, TPP1, IRF2, PRDM1, PGF, MAP3K8, ITPKB, CDK6, ITPR1, XAF1, CD274, IQGAP2, IFIH1, PIGU, GASK1B, TLR2, ATG7,
GAB2, ICAM1, SLC38A1, NEDD9, ZSWIM6, ABCB1, EFNA2, S1PR1, LPAR1, CSGALNACT2, PRSS23, HIVEP2, ZNF521, ARHGAP18, S100A6, RGS18, BAZ2B, ITGAM, CASP4, AQP7, SRGAP1, EGR2, FYB1

Transcription factor: ZNF438 (zinc finger protein 438)
